dystonia
Homo sapiens, Enrichr library OMIM Disease

Set type: genes associated with a disease
Resource: http://www.omim.org/downloads

Genes (18):
ACTB, ATP1A3, DRD2, DRD5, DYT13, DYT15, DYT17, DYT7, GCH1, PRKRA, SCP2, SGCE, SLC2A1, SPR, TAF1, TBC1D24, THAP1, TOR1A
